Organism: Homo sapiens
Source: ChEA3 tissue library, muscle
Content: genes co-expressed with the factor in samples of this tissue

Co-expressed genes (300):
ZNF568, SRGAP3, ZNF556, ABCC9, TENM1, KANSL1L, C5AR2, COL24A1, RNF125, ICE2, MYO9A, ICA1L, RPS6KA5, ZNF280D, PEX26, BAZ2B, RP11-9J18.1, ZFP14, ZNF506, CALCRL, ZNF264, ZNF774, SCAI, GABPB2, ZNF546,
ZNF383, FSD1L, TCF23, XIAP, DNAH3, ZNF445, TMEM131L, TET2, ZNF793, ZBTB37, AGO3, RP11-15J10.8, ENPEP, ZNF268, DNM3, ZNF527, CEACAM22P, GREB1L, PPP1R9A, MDM4, LAIR1, BMPR1A, NAIP, CEP85L, ZNF431,
BEST3, SLC35E3, SHPRH, ANGPT2, ADGRG2, ADAMTSL3, ABRAXAS1, PCDHGA6, ZNF562, LRIG2, N4BP2L2, FANCC, SNX29P2, ZC3H12D, SLC25A16, ZNF283, RP1-76C18.1, SLC60A2, ZNF844, SSBP2, VPS13B, MAPKAPK5, SIDT1, TMEM182, RGR,
ZNF891, NCOA1, LRRC7, RASSF9, P2RX5-TAX1BP3, ZNF559, RALGAPA1P1, ZBTB25, GTF2IRD2, ZNF347, ZNF385C, RICTOR, LRRC57, DPH6, ZNF26, RP11-1023L17.1, KCNB1, GPALPP1, ADAM22, NR5A2, ZNF662, RP11-124L9.2, ZNF382, MGA, CD160,
USF3, RNF115, AKR1B15, FMO5, MLANA, RP11-111M22.2, NFIB, ELMO1, ANKLE1, RP11-386I23.1, RP11-1016B18.1, ZNF426, MTO1, PIAS2, CASP10, RP11-307A17.2, ZNF791, HOOK3, EML6, SLC14A2, ZNF529, SLC3A1, DGKG, RALGAPA1, DLEU1,
ZNF875, ALDH8A1, AP3B2, NCMAP, HOGA1, LRP1B, FGD5P1, HYKK, TOGARAM1, SSTR2, ZNF780B, PLEKHA1, SYNE1, VPS8, NWD1, MBD5, CFLAR, WDR7, TPRXL, SCAPER, PCDHGA8, TCF4, HELZ, STON2, NHLRC2,
TMC2, CCL22, RP11-455G16.1, NAA25, ZNF493, BRWD1, RP11-229P13.2, GPATCH2L, IL31RA, LRRTM4, HYCC2, NUP210L, ZNF780A, RP11-226E21.4, SULT1C2, IHO1, ZBTB20, GFI1B, BCLAF3, RPAP2, MCF2L2, NOPCHAP1, CA5A, PWWP2AP1, NOL9,
AC000367.1, HCAR1, PDE6A, KLF8, ZNF44, SMAD2, CTD-2554C21.2, CATSPER2, ADGRF2P, ZNF430, AKAP9, EPC1, LRCH3, ZNF429, MYO15A, PLCE1, IKZF3, ATP9B, DDX53, HECW1, RIF1, HINFP, RP11-551L14.4, SV2B, ERBIN,
PON3, EFCAB3, MTPAP, ZNF814, HERC1, INPP5B, ZNF674, RP11-124L9.1, CARF, CD84, METTL2B, ZNF713, ATAD2B, TMEM236, HELB, C2orf81, ANGEL2, NFX1, C12orf76, PKD2L2, ZNF660, HERC2P9, SPN, ERVW-1, ARHGAP28,
ELF2, PIK3C3, TPH2, AC008072.1, INPP4B, MCM9, TAF8, TTC7B, MTHFD2L, KLHL6, USP37, LINS1, PLEKHD1, TRDMT1, BCAS3, TCAF2, SACS, CTD-3006G17.2, OLA1P3, FAM221A, ARHGEF12, RDH16, SCN3B, ST8SIA1, ACSL6,
OR7D2, POU5F2, LGI1, QTMAN, SPEF2, CATSPERG, CCSER1, TIGD1, C4BPB, KIR3DX1, PGR, IGSF6, CCDC39, ALPK1, SLFN12L, GPLD1, VPS13C, CCDC30, NEDD4, MSANTD1, PXMP4, RP11-169L17.3, MIGA1, ZBTB8A, RP11-568K15.1,
RP11-484L7.2, RP11-47I22.4, SLC24A4, TMEM192, ANKAR, CLASP1, KCNA1, CTCFL, PDE12, SH2D3A, ACOT11, MS4A6A, SLC52A1, JAK2, STK3, BCL2L14, ZNF70, GARNL3, ZNF37A, FAM228B, CEP350, PRDM5, AL354822.1, SPATA6L, ZNF549

Transcription factor: ZNF385D (zinc finger protein 385D)
